Gene set: chromatin remodeling by hswi/snf atp-dependent complexes
Species: Homo sapiens
Database: Harmonizome dataset Biocarta Pathways
Link: http://cgap.nci.nih.gov/Pathways/BioCarta/h_hSWI-SNFpathway
Set type: pathway
Association: protein-pathway associations from curated pathways
Measurement: association by literature curation

Genes (16):
ACTB ARID1A GTF2A1 GTF2B GTF2E1 GTF2F1 GTF3A NF1 NR3C1 POLR2A SMARCA4 SMARCB1 SMARCC1 SMARCC2 SMARCD1 SMARCE1
